# negative regulation of mesenchymal stem cell differentiation

Organism: Macaca mulatta
Source: Gene Ontology annotations
Aspect: biological process
Evidence codes: IEA electronic annotation

Any process that stops, prevents or reduces the frequency, rate or extent of mesenchymal stem cell differentiation.

Genes annotated directly (2):
- GSK3B (glycogen synthase kinase 3 beta): involved in, IEA
- REST (RE1 silencing transcription factor): involved in, IEA

Identifier: GO:2000740
Parent terms: is a negative regulation of stem cell differentiation; is a regulation of mesenchymal stem cell differentiation
Regulates: negatively regulates mesenchymal stem cell differentiation
Child terms with annotated genes: negative regulation of amniotic stem cell differentiation (1)
